NEURODEVELOPMENTAL DISORDER WITH VARIABLE FAMILIAL HYPERCHOLANEMIA
Homo sapiens, Rat Genome Database disease ontology annotations

This disease is an autosomal recessive disorder characterized by global developmental delay with motor and speech delay and impaired intellectual development.

Identifier: DOID:9009269
Synonyms: NEDFHCA
Parent terms: is a Neurodevelopmental Disorders
Evidence codes: IAGP association of genotype and phenotype

Genes annotated directly (1):
- WDR83OS (WD repeat domain 83 opposite strand): IAGP from OMIM
